Organism: Homo sapiens
Source: miEAA, GO Annotations indirect mature

microRNAs (225):
hsa-let-7b-5p, hsa-let-7e-5p, hsa-miR-101-5p, hsa-miR-10a-3p, hsa-miR-1178-3p, hsa-miR-1227-3p, hsa-miR-124-3p, hsa-miR-1245b-5p, hsa-miR-1251-3p, hsa-miR-125b-2-3p, hsa-miR-1270, hsa-miR-1278, hsa-miR-128-3p, hsa-miR-1295b-3p, hsa-miR-1296-5p, hsa-miR-1297, hsa-miR-1303, hsa-miR-1324, hsa-miR-1468-3p, hsa-miR-155-5p, hsa-miR-16-5p, hsa-miR-1827, hsa-miR-186-5p, hsa-miR-1910-3p, hsa-miR-192-5p,
hsa-miR-193a-5p, hsa-miR-193b-3p, hsa-miR-19a-3p, hsa-miR-19b-3p, hsa-miR-202-3p, hsa-miR-20a-5p, hsa-miR-214-3p, hsa-miR-216a-3p, hsa-miR-222-3p, hsa-miR-223-5p, hsa-miR-24-1-5p, hsa-miR-24-2-5p, hsa-miR-24-3p, hsa-miR-2467-3p, hsa-miR-26a-5p, hsa-miR-26b-5p, hsa-miR-27a-3p, hsa-miR-27b-3p, hsa-miR-297, hsa-miR-299-3p, hsa-miR-29b-2-5p, hsa-miR-30c-5p, hsa-miR-31-3p, hsa-miR-3121-3p, hsa-miR-3130-5p,
hsa-miR-3133, hsa-miR-3142, hsa-miR-3148, hsa-miR-3154, hsa-miR-3157-5p, hsa-miR-3163, hsa-miR-3174, hsa-miR-3178, hsa-miR-3184-3p, hsa-miR-323a-3p, hsa-miR-338-3p, hsa-miR-34a-3p, hsa-miR-34a-5p, hsa-miR-34b-3p, hsa-miR-3612, hsa-miR-3614-5p, hsa-miR-3617-5p, hsa-miR-3619-5p, hsa-miR-3622a-5p, hsa-miR-3622b-5p, hsa-miR-3674, hsa-miR-3681-3p, hsa-miR-3688-3p, hsa-miR-3714, hsa-miR-373-3p,
hsa-miR-377-5p, hsa-miR-378a-5p, hsa-miR-3923, hsa-miR-3924, hsa-miR-3941, hsa-miR-3942-3p, hsa-miR-3973, hsa-miR-4252, hsa-miR-4257, hsa-miR-4282, hsa-miR-4284, hsa-miR-431-5p, hsa-miR-4313, hsa-miR-4318, hsa-miR-4423-3p, hsa-miR-4423-5p, hsa-miR-4457, hsa-miR-4465, hsa-miR-4476, hsa-miR-4477b, hsa-miR-4482-5p, hsa-miR-4491, hsa-miR-4495, hsa-miR-4530, hsa-miR-455-3p,
hsa-miR-4643, hsa-miR-4649-3p, hsa-miR-4657, hsa-miR-466, hsa-miR-4672, hsa-miR-4683, hsa-miR-4691-3p, hsa-miR-4693-5p, hsa-miR-4694-3p, hsa-miR-4695-5p, hsa-miR-4722-5p, hsa-miR-4732-5p, hsa-miR-4743-5p, hsa-miR-4753-5p, hsa-miR-4759, hsa-miR-4761-5p, hsa-miR-4768-3p, hsa-miR-4781-3p, hsa-miR-4785, hsa-miR-4789-3p, hsa-miR-4793-3p, hsa-miR-483-3p, hsa-miR-483-5p, hsa-miR-486-5p, hsa-miR-506-3p,
hsa-miR-508-5p, hsa-miR-5093, hsa-miR-511-3p, hsa-miR-513a-5p, hsa-miR-513b-5p, hsa-miR-513c-5p, hsa-miR-514b-5p, hsa-miR-5186, hsa-miR-5197-5p, hsa-miR-532-5p, hsa-miR-542-3p, hsa-miR-548a-5p, hsa-miR-548ab, hsa-miR-548ad-5p, hsa-miR-548ae-5p, hsa-miR-548aj-5p, hsa-miR-548ak, hsa-miR-548am-5p, hsa-miR-548ap-5p, hsa-miR-548aq-5p, hsa-miR-548ar-5p, hsa-miR-548as-5p, hsa-miR-548au-5p, hsa-miR-548aw, hsa-miR-548ay-5p,
hsa-miR-548b-5p, hsa-miR-548bb-5p, hsa-miR-548c-3p, hsa-miR-548c-5p, hsa-miR-548d-5p, hsa-miR-548f-5p, hsa-miR-548g-5p, hsa-miR-548h-5p, hsa-miR-548i, hsa-miR-548j-5p, hsa-miR-548n, hsa-miR-548o-5p, hsa-miR-548q, hsa-miR-548w, hsa-miR-548x-5p, hsa-miR-548y, hsa-miR-550b-2-5p, hsa-miR-5571-5p, hsa-miR-5582-5p, hsa-miR-5586-5p, hsa-miR-559, hsa-miR-562, hsa-miR-567, hsa-miR-5697, hsa-miR-570-3p,
hsa-miR-5700, hsa-miR-580-5p, hsa-miR-583, hsa-miR-586, hsa-miR-605-3p, hsa-miR-606, hsa-miR-6086, hsa-miR-6124, hsa-miR-6125, hsa-miR-615-3p, hsa-miR-620, hsa-miR-633, hsa-miR-641, hsa-miR-6499-3p, hsa-miR-6499-5p, hsa-miR-650, hsa-miR-6500-3p, hsa-miR-6501-5p, hsa-miR-6507-5p, hsa-miR-6511a-5p, hsa-miR-6512-3p, hsa-miR-6516-5p, hsa-miR-655-5p, hsa-miR-665, hsa-miR-6720-5p,
hsa-miR-6808-5p, hsa-miR-6831-3p, hsa-miR-6832-5p, hsa-miR-6840-3p, hsa-miR-6849-3p, hsa-miR-6866-5p, hsa-miR-6876-5p, hsa-miR-6893-5p, hsa-miR-7-1-3p, hsa-miR-7-2-3p, hsa-miR-7-5p, hsa-miR-744-3p, hsa-miR-761, hsa-miR-766-3p, hsa-miR-7703, hsa-miR-7847-3p, hsa-miR-7856-5p, hsa-miR-8064, hsa-miR-8065, hsa-miR-8069, hsa-miR-877-5p, hsa-miR-889-3p, hsa-miR-892a, hsa-miR-92a-3p, hsa-miR-940

microRNA set: mRNA cis splicing, via spliceosome (GO:0045292)
